Organism: Canis lupus familiaris
Source: Gene Ontology annotations
Aspect: cellular component
Evidence codes: IBA biological aspect of ancestor; IEA electronic annotation

Genes annotated directly (4):
- TRAPPC8 (trafficking protein particle complex subunit 8): part of, IBA; IEA
- TRAPPC1 (trafficking protein particle complex subunit 1): part of, IBA
- TRAPPC13 (trafficking protein particle complex subunit 13): part of, IBA; IEA
- TRAPPC5 (trafficking protein particle complex subunit 5): part of, IEA

GO term: TRAPPIII protein complex
A complex that functions in anterograde transport at the Golgi and also regulates autophagy. In yeast it includes at least the following subunits: Bet3 (as homodimer), Bet5, Trs20, Trs23, Trs31, Trs33, Trs85. TRAPPIII may include further, as yet undescribed, proteins.
Identifier: GO:1990072
Parent terms: is a TRAPP complex; part of Golgi apparatus
